# PMC3470785-NIHMS377161-supplement-12.pdf-102-PLK3 PLK3

Organism: Homo sapiens
Source: Enrichr library Rummagene kinases
Set type: gene sets mined from supplementary tables of open-access papers
Resource: https://rummagene.com/

Genes (27):
GPD1 SLC67A1 OAS2 ITGB4 SH3BGR MAFG CLOCK GJB1 CSTA SSPN PTPRCAP ATF5 CENPA TRAPPC6A RAB3A AMMECR1 FGB NF2 DDX3Y DDX10 CDK5R1 EMP2 NKRF AHDC1 CLASRP
GIT2 GPC4

Study: PMC3470785
